Organism: Mus musculus (genes given as human orthologs)
Source: Harmonizome dataset MPO Gene-Phenotype Associations
Set type: phenotype
Association: gene-phenotype associations from phenotyping studies of knockout mice
Measurement: association by various assays depending on phenotype

Genes (48):
- TP53 (tumor protein p53)
- CD27 (CD27 molecule)
- BRAF (B-Raf proto-oncogene, serine/threonine kinase)
- RNF8 (ring finger protein 8)
- BCL11B (BCL11 transcription factor B)
- RORC (RAR related orphan receptor C)
- USP4 (ubiquitin specific peptidase 4)
- PKNOX1 (PBX/knotted 1 homeobox 1)
- IL15RA (interleukin 15 receptor subunit alpha)
- ING1 (inhibitor of growth family member 1)
- PNP (purine nucleoside phosphorylase)
- CHI3L1 (chitinase 3 like 1)
- DCK (deoxycytidine kinase)
- NOTCH1 (notch receptor 1)
- CD28 (CD28 molecule)
- BCL2 (BCL2 apoptosis regulator)
- CD3G (CD3 gamma subunit of T-cell receptor complex)
- COPS6 (COP9 signalosome subunit 6)
- STUB1 (STIP1 homology and U-box containing protein 1)
- RUNX1 (RUNX family transcription factor 1)
- TP73 (tumor protein p73)
- RPL22 (ribosomal protein L22)
- TWSG1 (twisted gastrulation BMP signaling modulator 1)
- BIRC6 (baculoviral IAP repeat containing 6)
- NFKBIA (NFKB inhibitor alpha)
- CDK6 (cyclin dependent kinase 6)
- TPP2 (tripeptidyl peptidase 2)
- KIFAP3 (kinesin associated protein 3)
- NHEJ1 (non-homologous end joining factor 1)
- PRKCQ (protein kinase C theta)
- LECT2 (leukocyte cell derived chemotaxin 2)
- TNFRSF18 (TNF receptor superfamily member 18)
- ST14 (ST14 transmembrane serine protease matriptase)
- CORO1A (coronin 1A)
- DNMT3B (DNA methyltransferase 3 beta)
- STK4 (serine/threonine kinase 4)
- PTPRC (protein tyrosine phosphatase receptor type C)
- PARL (presenilin associated rhomboid like)
- TRAF2 (TNF receptor associated factor 2)
- LIG4 (DNA ligase 4)
- STAT3 (signal transducer and activator of transcription 3)
- DHX58 (DExH-box helicase 58)
- FCMR (Fc mu receptor)
- MERTK (MER proto-oncogene, tyrosine kinase)
- FOXP3 (forkhead box P3)
- FAIM (Fas apoptotic inhibitory molecule)
- CD38 (CD38 molecule)
- CD3E (CD3 epsilon subunit of T-cell receptor complex)

Gene list: increased t cell apoptosis
increase in the number of T cells undergoing programmed cell death (Mammalian Phenotype Ontology, MP_0006413)
Link: http://www.informatics.jax.org/searches/Phat.cgi?id=MP:0006413
